# CCL16

Organism: Homo sapiens
Source: Harmonizome dataset Pathway Commons Protein-Protein Interactions
Set type: interacting protein
Association: protein-protein associations from low-throughput or high-throughput protein-protein interaction data
Measurement: association by data aggregation

chemokine (C-C motif) ligand 16. This gene is one of several cytokine genes clustered on the q-arm of chromosome 17. Cytokines are a family of secreted proteins involved in immunoregulatory and inflammatory processes. The CC cytokines are proteins characterized by two adjacent cysteines. The cytokine encoded by this gene displays chemotactic activity for lymphocytes and monocytes but not for neutrophils. This cytokine also shows a potent myelosuppressive activity and suppresses proliferation of myeloid progenitor cells. The expression of this gene is upregulated by IL-10. [provided by RefSeq, Jul 2008] (NCBI Entrez Gene Database, 6360)

Genes (7):
- CCR1 (C-C motif chemokine receptor 1)
- CCR2 (C-C motif chemokine receptor 2)
- CCR5 (C-C motif chemokine receptor 5)
- CCR8 (C-C motif chemokine receptor 8)
- CXCR5 (C-X-C motif chemokine receptor 5)
- HNF4A (hepatocyte nuclear factor 4 alpha)
- HRH4 (histamine receptor H4)

Link: http://www.ncbi.nlm.nih.gov/gene/6360
